# TG(18:1(11Z)/22:6(4Z,7Z,10Z,13Z,16Z,19Z)/22:4(7Z,10Z,13Z,16Z))

Organism: Homo sapiens
Source: Harmonizome dataset HMDB Metabolites of Enzymes
Set type: metabolite
Association: protein-metabolite associations by manual literature curation
Measurement: association by literature curation

Genes (34):
CEL, MTTP, LIPC, CETP, PNLIPRP2, MGLL, CPT1B, LIPG, CPT1A, SLC27A1, DGAT1, PNPLA3, MOGAT2, CES1, APOA4, MOGAT3, PLB1, DGAT2, APOA5, APOA1, LPL, APOE, PNLIP, LIPE, LIPA,
CPT2, APOC3, PNLIPRP1, P4HB, LIPF, CD36, MOGAT1, PNPLA4, APOB

Link: http://www.hmdb.ca/metabolites/HMDB49672
